Regulator: Zscan10 (zinc finger and SCAN domain containing 10)
Species: Mus musculus
Database: RegNetwork

Targets (1):
- Nanog (Nanog homeobox)
